Organism: Homo sapiens
Source: MSigDB 2026.2.Hs, GO biological process

Members (14):
- NR1D1 (nuclear receptor subfamily 1 group D member 1)
- BAD (BCL2 associated agonist of cell death)
- SERPINB1 (serpin family B member 1)
- BTBD10 (BTB domain containing 10)
- ERRFI1 (ERBB receptor feedback inhibitor 1)
- NR4A1 (nuclear receptor subfamily 4 group A member 1)
- SGPP2 (sphingosine-1-phosphate phosphatase 2)
- BGLAP (bone gamma-carboxyglutamate protein)
- PTPRN (protein tyrosine phosphatase receptor type N)
- NR4A3 (nuclear receptor subfamily 4 group A member 3)
- CCN3 (cellular communication network factor 3)
- NUPR1 (nuclear protein 1, transcriptional regulator)
- NKX6-1 (NK6 homeobox 1)
- CARTPT (CART prepropeptide)

Set: GOBP_TYPE_B_PANCREATIC_CELL_PROLIFERATION
type B pancreatic cell proliferation
Exact source: GO:0044342
